Lineus ruber: curated Gene Ontology annotations
Source: UniProt-GOA
Evidence codes: ISS sequence or structural similarity

extracellular region (cellular component, GO:0005576)
- P0DQS9 (Nemertide alpha-7): located in, ISS
